# increased circulating prolactin level

Organism: Mus musculus
Source: Mouse Genome Informatics, Mammalian Phenotype annotations of single-gene genotypes

greater than expected blood concentration of the hormone that stimulates milk secretion

Genes whose perturbation gives this phenotype (8):
- Cyp19a1 (cytochrome P450, family 19, subfamily a, polypeptide 1): Cyp19a1<tm1Esi>/Cyp19a1<tm1Esi> PMID:11356695
- Drd2 (dopamine receptor D2): Drd2<tm1Ebo>/Drd2<tm1Ebo> PMID:9247268; Drd2<tm1Low>/Drd2<tm1Low> PMID:9247267; Drd2<tm1Low>/Drd2<tm1Low> PMID:11897683
- Gabbr1 (gamma-aminobutyric acid type B receptor subunit 1): Gabbr1<tm1Bet>/Gabbr1<tm1Bet> PMID:16682806
- Ghr (growth hormone receptor): Ghr<tm1Jjk>/Ghr<tm1Jjk> PMID:10067829
- Lama2 (laminin, alpha 2): Lama2<dy>/Lama2<dy> PMID:1301630
- Nos2 (nitric oxide synthase 2, inducible): Nos2<tm1Mrl>/Nos2<tm1Mrl> PMID:20345368
- Pgr (progesterone receptor): Pgr<tm1Bwo>/Pgr<tm1Bwo> PMID:12897242
- Prlr (prolactin receptor): Prlr<tm1Cnp>/Prlr<tm1Cnp> PMID:9886812

Identifier: MP:0005124
Synonyms: hyperprolactinaemia; hyperprolactinemia
Parent terms: is a increased circulating gonadotropin level; is a increased circulating pituitary hormone level; is a increased prolactin level
